Glycogentrophoblast, Placenta
Mus musculus, CellMarker 2.0

Papers: Mouse totipotent stem cells capturedand maintained through spliceosomal repression. Cell 2021 (PMID 33991488)
Tissue: Placenta
Condition: normal

Marker genes (2):
- Pcdh12 (protocadherin 12): experiment (PMID 33991488)
- Igfbp7 (insulin-like growth factor binding protein 7): experiment (PMID 33991488)
